Macaca pagensis: curated Gene Ontology annotations
Source: UniProt-GOA
Evidence codes: ISS sequence or structural similarity

NADH dehydrogenase (ubiquinone) activity (molecular function, GO:0008137)
- MT-ND4L (NADH-ubiquinone oxidoreductase chain 4L): enables, ISS

mitochondrial inner membrane (cellular component, GO:0005743)
- MT-ND4L: located in, ISS

respiratory chain complex I (cellular component, GO:0045271)
- MT-ND4L: part of, ISS
